Organism: Homo sapiens
Source: Harmonizome dataset Pathway Commons Protein-Protein Interactions
Set type: interacting protein
Association: protein-protein associations from low-throughput or high-throughput protein-protein interaction data
Measurement: association by data aggregation

Genes (11):
ATXN1 ENSA REN SUMO1 SUMO2 SUMO3 TERF1 TERF2 TFAP2A TRIM27 WIPI1

Set: KCTD15
potassium channel tetramerization domain containing 15.  (NCBI Entrez Gene Database, 79047)
Link: http://www.ncbi.nlm.nih.gov/gene/79047
